Organism: Homo sapiens
Source: Enrichr library Rummagene signatures
Set type: gene sets mined from supplementary tables of open-access papers
Resource: https://rummagene.com/

Labelled down (12):
DNAJB5, FUT4, GRAP2, HCST, MROH9, NCF4, OR8H1, OR8H2, OR8H3, OR9G1, RNASE2, RNASE3

Gene list: PMC5838208-12539 2018 285 MOESM2 ESM.xlsx-Body regions-Down Methylated Body Regions
Study: PMC5838208
